neuropeptide catabolic process (GO:0010813)
Mus musculus, miEAA, GO Annotations indirect mature

microRNAs (6):
- mmu-miR-19b-3p
- mmu-miR-26a-5p
- mmu-miR-301b-3p
- mmu-miR-324-3p
- mmu-miR-340-5p
- mmu-miR-362-5p
